Organism: Xenopus laevis
Source: Alliance of Genome Resources disease annotations
Evidence codes: IEA electronic annotation

Associated genes (1):
- pex16.S (peroxisomal biogenesis factor 16 S homeolog): implicated via orthology, IEA based on PEX16 (Hsa)

Disease: peroxisome biogenesis disorder 8B
A peroxisomal biogenesis disorder that is characterized by the overlapping phenotypes of neonatal adrenoleukodystrophy and infantile Refsum disease and that has material basis in homozygous mutation in the PEX16 gene on chromosome 11p11.
Identifier: DOID:0081437
Synonyms: PBD8B
Parent terms: is a autosomal recessive disease; is a peroxisomal biogenesis disorder
